Organism: Homo sapiens
Source: Rat Genome Database Pathway Ontology annotations
Evidence codes: ISO sequence orthology; TAS traceable author statement

Genes annotated directly (18):
- PPP1CB (protein phosphatase 1 catalytic subunit beta): TAS PMID:14715909; ISO PMID:7720853
- PGM1 (phosphoglucomutase 1): TAS PMID:9549096
- PPP1R3D (protein phosphatase 1 regulatory subunit 3D): ISO PMID:11716774
- GBE1 (1,4-alpha-glucan branching enzyme 1): ISO PMID:6449198
- GYG1 (glycogenin 1): ISO PMID:10710493; ISO PMID:8224611
- PPP1CA (protein phosphatase 1 catalytic subunit alpha): TAS PMID:14715909; ISO PMID:7720853
- PGM3 (phosphoglucomutase 3): TAS PMID:9549096
- PPP1R3C (protein phosphatase 1 regulatory subunit 3C): ISO PMID:11716774
- PPP1CC (protein phosphatase 1 catalytic subunit gamma): TAS PMID:14715909
- PPP1R3A (protein phosphatase 1 regulatory subunit 3A): TAS PMID:14715909
- GSK3B (glycogen synthase kinase 3 beta): TAS PMID:17530463
- PPP1R3E (protein phosphatase 1 regulatory subunit 3E): ISO PMID:15752363
- GSK3A (glycogen synthase kinase 3 alpha): TAS PMID:17530463
- PPP1R3B (protein phosphatase 1 regulatory subunit 3B): TAS PMID:14715909; ISO PMID:11716774; ISO PMID:7720853
- GYS1 (glycogen synthase 1): TAS PMID:12297270; ISO PMID:6449198
- GCK (glucokinase): ISO PMID:15138155
- GYS2 (glycogen synthase 2): TAS PMID:12297270; ISO PMID:15138155; ISO PMID:6449198
- PGM2 (phosphoglucomutase 2): TAS PMID:9549096

Pathway: glycogen biosynthetic pathway
Those metabolic reactions leading to the biosynthesis of glycogen, a highly branched polysaccharide. Glycogen is the storage form of glucose in the cell; it represents an energy reserve that can be mobilized when and where there is a need for glucose.
Identifier: PW:0000532
Parent terms: is a glycogen metabolic pathway; is a glucose storage pathway
